fenarimol
Homo sapiens, Harmonizome dataset CTD Gene-Chemical Interactions

A racemate comprising equimolar amounts of (R)- and (S)-fenarimol. A sterol demethylation inhibitor, it is used as a fungicide for the treatment of blackspot, mildew and rust in tomatoes, peppers and melons, but is not approved for use within the European Union. (Chemical Entities of Biological Interest Ontology, CHEBI_4998)

Link: http://ctdbase.org/detail.go?type=chem&acc=C033789
Set type: chemical
Association: gene-chemical associations by manual literature curation
Measurement: association by literature curation

Genes (13):
AR, CYP17A1, CYP19A1, CYP1A1, CYP1A2, CYP2E1, ESR1, ESR2, FSHB, GGT1, NOBOX, NR1I2, SRD5A2
